microRNA set: cell-cell adhesion via plasma-membrane adhesion molecules (GO:0098742)
Species: Homo sapiens
Database: miEAA, GO Annotations indirect mature

microRNAs (73):
- hsa-miR-3130-3p
- hsa-miR-7157-5p
- hsa-miR-340-5p
- hsa-miR-6790-5p
- hsa-miR-4328
- hsa-miR-1304-3p
- hsa-miR-6890-3p
- hsa-miR-574-5p
- hsa-miR-1281
- hsa-miR-4292
- hsa-miR-507
- hsa-miR-6867-5p
- hsa-miR-6791-5p
- hsa-miR-3926
- hsa-miR-7106-5p
- hsa-miR-548s
- hsa-miR-6130
- hsa-miR-6127
- hsa-miR-557
- hsa-miR-1827
- hsa-miR-6856-5p
- hsa-miR-527
- hsa-miR-146a-5p
- hsa-miR-6133
- hsa-miR-6129
- hsa-miR-140-5p
- hsa-miR-335-5p
- hsa-miR-6778-3p
- hsa-miR-4739
- hsa-miR-4668-5p
- hsa-miR-145-5p
- hsa-miR-7113-3p
- hsa-miR-4311
- hsa-miR-1304-5p
- hsa-miR-4485-5p
- hsa-miR-6876-5p
- hsa-miR-21-5p
- hsa-miR-548aw
- hsa-miR-4658
- hsa-miR-4308
- hsa-miR-124-3p
- hsa-miR-26b-5p
- hsa-miR-3163
- hsa-miR-3202
- hsa-miR-4510
- hsa-miR-29c-3p
- hsa-miR-5195-3p
- hsa-miR-1321
- hsa-miR-210-3p
- hsa-miR-4476
- hsa-miR-29b-3p
- hsa-miR-3659
- hsa-miR-129-5p
- hsa-miR-6818-5p
- hsa-miR-107
- hsa-miR-4793-3p
- hsa-miR-3190-5p
- hsa-miR-103a-3p
- hsa-miR-4786-5p
- hsa-miR-450b-5p
- hsa-miR-6765-5p
- hsa-miR-4756-5p
- hsa-miR-4310
- hsa-let-7b-5p
- hsa-miR-3613-3p
- hsa-miR-20a-5p
- hsa-miR-4772-3p
- hsa-miR-518a-5p
- hsa-miR-6849-3p
- hsa-miR-3680-3p
- hsa-miR-6873-5p
- hsa-miR-766-5p
- hsa-miR-6758-5p
